# mmu03420 Nucleotide excision repair

Organism: Mus musculus
Source: miEAA, miRWalk Pathways mature

microRNAs (9):
mmu-let-7b-5p mmu-miR-124-3p mmu-miR-136-5p mmu-miR-17-5p mmu-miR-19b-3p mmu-miR-223-3p mmu-miR-26a-5p mmu-miR-425-5p mmu-miR-541-5p
